# UDP-glucose:glycoprotein glucosyltransferase activity

Organism: Bos taurus
Source: Gene Ontology annotations
Aspect: molecular function
Evidence codes: IEA electronic annotation

Catalysis of the addition of UDP-glucose on to asparagine-linked (N-linked) oligosaccharides of the form Man7-9GlcNAc2 on incorrectly folded glycoproteins.

Genes annotated directly (2):
- UGGT1 (UDP-glucose glycoprotein glucosyltransferase 1): enables, IEA
- UGGT2 (UDP-glucose glycoprotein glucosyltransferase 2): enables, IEA

Identifier: GO:0003980
Synonyms: UGGT activity
Parent terms: is a UDP-glucosyltransferase activity
